# keratosis pilaris atrophicans

Organism: Homo sapiens
Source: GenCC gene-disease validity submissions

Genes (1):
- LRP1 (LDL receptor related protein 1): limited (unknown, Labcorp Genetics (formerly Invitae)) PMID:26142438; moderate (autosomal recessive, PanelApp Australia) PMID:26142438 PMID:33776059

Identifier: MONDO:0018855
